# IRAK2 mediated activation of TAK1 complex upon TLR7 8 or 9 stimulation

Organism: Rattus norvegicus
Source: Reactome, Enrichment Map gene sets
Note: members projected from human orthologs

Genes (15):
Cd14, Irak2, Ly96, Map3k7, Rps27a, Tab1, Tab2, Tab3, Ticam1, Ticam2, Tlr4, Traf6, Ubb, Ubbl1, Ubc

Identifier: 10185665
